Organism: Homo sapiens
Source: Gene Ontology annotations
Aspect: biological process
Evidence codes: IBA biological aspect of ancestor; IDA direct assay; IEA electronic annotation; IMP mutant phenotype

Genes annotated directly (18):
- LGALS9 (galectin 9): involved in, IDA (part of natural killer cell activation; has input IL2) PMID:23408620
- HLA-G (major histocompatibility complex, class I, G): involved in, IDA PMID:10190900; IMP PMID:12874224
- KLRD1 (killer cell lectin like receptor D1): involved in, IDA PMID:9486650
- INPP5D (inositol polyphosphate-5-phosphatase D): involved in, IDA PMID:23154388
- NECTIN4 (nectin cell adhesion molecule 4): involved in, IDA PMID:32503945
- CRK (CRK proto-oncogene, adaptor protein): involved in, IEA
- HLA-E (major histocompatibility complex, class I, E): involved in, IDA PMID:10799855; IDA PMID:17179229; IDA PMID:23335510; IDA PMID:9486650
- TIGIT (T cell immunoreceptor with Ig and ITIM domains): involved in, IDA PMID:23154388
- CLEC12B (C-type lectin domain family 12 member B): involved in, IMP PMID:17562706
- ARRB2 (arrestin beta 2): involved in, IMP PMID:18604210
- GRB2 (growth factor receptor bound protein 2): involved in, IDA PMID:25870599
- HLA-F (major histocompatibility complex, class I, F): involved in, IDA PMID:24018270
- PVR (PVR cell adhesion molecule): involved in, IDA PMID:23154388; IEA
- LILRB1 (leukocyte immunoglobulin like receptor B1): involved in, IDA PMID:12874224; IDA (occurs in natural killer cell) PMID:18398485
- NECTIN2 (nectin cell adhesion molecule 2): involved in, IDA PMID:28515320; IEA
- KIR2DL4 (killer cell immunoglobulin like receptor, two Ig domains and long cytoplasmic tail 4): involved in, IDA PMID:10190900
- KLRC1 (killer cell lectin like receptor C1): involved in, IDA PMID:9485206; IDA PMID:9486650; IBA
- MICA (MHC class I polypeptide-related sequence A): involved in, IMP PMID:20068167

Further genes annotated to more specific terms (7):
- HLA-A (major histocompatibility complex, class I, A)
- HAVCR2 (hepatitis A virus cellular receptor 2)
- SERPINB9 (serpin family B member 9)
- TGFB1 (transforming growth factor beta 1)
- SERPINB4 (serpin family B member 4)
- CEACAM1 (CEA cell adhesion molecule 1)
- HLA-B (major histocompatibility complex, class I, B)

GO term: negative regulation of natural killer cell mediated cytotoxicity
Any process that stops, prevents, or reduces the rate of natural killer mediated cytotoxicity.
Identifier: GO:0045953
Synonyms: down regulation of natural killer cell mediated cytotoxicity; down-regulation of natural killer cell mediated cytotoxicity; downregulation of natural killer cell mediated cytotoxicity; negative regulation of natural killer cell mediated cell death; negative regulation of natural killer cell mediated cell killing; negative regulation of NK cell mediated cell death
Parent terms: is a negative regulation of leukocyte mediated cytotoxicity; is a negative regulation of natural killer cell mediated immunity; is a regulation of natural killer cell mediated cytotoxicity
Regulates: negatively regulates natural killer cell mediated cytotoxicity
Child terms with annotated genes: negative regulation of natural killer cell mediated cytotoxicity directed against tumor cell target (3); protection from natural killer cell mediated cytotoxicity (6); negative regulation of natural killer cell degranulation (1)
